Organism: Homo sapiens
Source: miEAA, GO Annotations indirect mature

microRNAs (114):
hsa-miR-345-3p hsa-miR-645 hsa-miR-26a-5p hsa-miR-924 hsa-miR-1976 hsa-miR-6739-5p hsa-miR-6877-3p hsa-miR-4524a-3p hsa-miR-3667-3p hsa-miR-4782-5p hsa-miR-7113-3p hsa-miR-4762-5p hsa-miR-4423-5p hsa-miR-8060 hsa-miR-6819-3p hsa-miR-3671 hsa-miR-4795-5p hsa-miR-6733-5p hsa-miR-3606-3p hsa-miR-125b-5p hsa-miR-744-3p hsa-miR-3672 hsa-miR-7-5p hsa-miR-125a-5p hsa-miR-670-3p
hsa-miR-573 hsa-miR-1226-3p hsa-miR-6805-3p hsa-miR-660-3p hsa-miR-513a-3p hsa-miR-3659 hsa-miR-223-5p hsa-miR-505-3p hsa-miR-122-3p hsa-miR-24-3p hsa-miR-4279 hsa-miR-4294 hsa-miR-627-3p hsa-miR-4284 hsa-miR-26b-5p hsa-miR-34a-5p hsa-miR-675-3p hsa-miR-3613-3p hsa-miR-4277 hsa-miR-3616-5p hsa-miR-1299 hsa-miR-6867-5p hsa-miR-6844 hsa-miR-586 hsa-miR-8485
hsa-miR-3663-3p hsa-miR-3664-5p hsa-miR-155-5p hsa-miR-1272 hsa-miR-6818-5p hsa-miR-607 hsa-miR-4786-5p hsa-miR-6865-3p hsa-miR-7109-3p hsa-miR-8057 hsa-miR-6778-3p hsa-miR-513c-3p hsa-miR-1304-3p hsa-miR-5584-3p hsa-miR-4522 hsa-miR-1267 hsa-miR-769-5p hsa-miR-139-3p hsa-miR-5586-3p hsa-miR-4732-5p hsa-miR-544b hsa-miR-5691 hsa-miR-329-3p hsa-miR-4319 hsa-miR-1184
hsa-miR-4732-3p hsa-miR-6859-3p hsa-miR-670-5p hsa-miR-4786-3p hsa-miR-516b-5p hsa-miR-19b-3p hsa-miR-6829-3p hsa-miR-1200 hsa-miR-362-3p hsa-miR-7110-3p hsa-miR-367-5p hsa-miR-574-5p hsa-miR-7161-3p hsa-miR-129-5p hsa-miR-6791-3p hsa-miR-6516-3p hsa-miR-6501-5p hsa-miR-4324 hsa-miR-3668 hsa-miR-6893-3p hsa-miR-4740-3p hsa-miR-6734-3p hsa-miR-335-3p hsa-miR-5706 hsa-miR-7156-3p
hsa-miR-4329 hsa-miR-19a-3p hsa-miR-6864-3p hsa-miR-7843-3p hsa-miR-3194-3p hsa-miR-370-3p hsa-miR-6832-5p hsa-miR-3153 hsa-miR-4682 hsa-miR-4635 hsa-miR-8055 hsa-miR-431-5p hsa-miR-1257 hsa-miR-3156-5p

microRNA set: ciliary pocket membrane (GO:0020018)
